H2BC10 (Homo sapiens): relations recorded in curated interaction databases

H2BC10 interacts with ACOT2 (IntAct/BioGRID) [PMID 25281560]; ACTB (IntAct) [PMID 15047060]; ACTL6A (BioGRID) [PMID 33961781, 34079125]; ACTL6B (BioGRID) [PMID 33961781]; ACTR6 (IntAct/BioGRID) [PMID 24463511, 25281560, 33961781]; ADARB1 (BioGRID) [PMID 32433965]; ADNP (BioGRID) [PMID 34079125]; AHCTF1 (BioGRID) [PMID 34079125]; ALKBH5 (BioGRID) [PMID 34079125]; ALYREF (BioGRID) [PMID 34079125]; ANLN (IntAct/BioGRID) [PMID 25281560, 34079125]; ANP32E (IntAct/BioGRID) [PMID 24463511, 33961781]; ANXA1 (IntAct) [PMID 15047060]; ANXA2 (IntAct) [PMID 15047060]; ANXA6 (IntAct) [PMID 15047060]; AP1B1 (BioGRID) [PMID 33961781]; AP2M1 (IntAct/BioGRID) [PMID 32296183]; AR (BioGRID) [PMID 32814769]; ARHGAP11A (IntAct/BioGRID) [PMID 25281560]; ARID3A (BioGRID) [PMID 34079125]; ARID4A (IntAct/BioGRID) [PMID 25281560]; ARID4B (IntAct/BioGRID) [PMID 25281560, 34079125]; ARID5B (BioGRID) [PMID 33961781]; ARL6IP4 (IntAct/BioGRID) [PMID 25281560]; ASH2L (BioGRID) [PMID 34079125].
H2BC10 interacts with ATAD2 (IntAct/BioGRID) [PMID 25281560, 34079125]; ATAD5 (IntAct/BioGRID) [PMID 25281560, 34079125]; ATF1 (BioGRID) [PMID 34079125]; ATG12 (IntAct) [PMID 17353931]; ATP5F1A (IntAct) [PMID 15047060]; ATRX (BioGRID) [PMID 34079125]; ATXN7 (IntAct) [PMID 15115762]; AURKB (IntAct/BioGRID) [PMID 25281560, 34079125]; BABAM2 (IntAct/BioGRID) [PMID 25281560]; BANF1 (BioGRID) [PMID 34079125]; BAP1 (BioGRID) [PMID 35446349]; BARD1 (IntAct/BioGRID) [PMID 25281560]; BAZ1A (BioGRID) [PMID 34079125]; BAZ1B (BioGRID) [PMID 34079125]; BAZ2A (BioGRID) [PMID 34079125]; BBX (IntAct/BioGRID) [PMID 25281560, 34079125]; BCL10 (IntAct/BioGRID) [PMID 17353931]; BCL7C (BioGRID) [PMID 34079125]; BCOR (BioGRID) [PMID 34079125]; BCORL1 (IntAct/BioGRID) [PMID 25281560]; BIRC5 (IntAct/BioGRID) [PMID 25281560]; BLM (BioGRID) [PMID 34079125]; BMI1 (IntAct/BioGRID) [PMID 34316702]; BMS1 (BioGRID) [PMID 34079125]; BOP1 (BioGRID) [PMID 34079125].
H2BC10 interacts with BPTF (BioGRID) [PMID 34079125]; BRCA1 (IntAct/BioGRID) [PMID 25281560, 34079125]; BRD1 (IntAct/BioGRID) [PMID 25281560, 34079125]; BRD2 (IntAct/BioGRID) [PMID 25281560, 34079125]; BRD3 (IntAct/BioGRID) [PMID 25281560, 34079125]; BRD4 (BioGRID) [PMID 31239290, 34079125]; BRD7 (BioGRID) [PMID 34079125]; BRD8 (IntAct/BioGRID) [PMID 24463511, 25281560, 33961781, 34079125]; BRPF1 (BioGRID) [PMID 34079125]; BTF3 (BioGRID) [PMID 33644029]; BUD31 (BioGRID) [PMID 34079125]; BYSL (BioGRID) [PMID 34079125]; C16orf87 (BioGRID) [PMID 33961781]; C17orf49 (IntAct/BioGRID) [PMID 25281560, 34079125]; C1QBP (BioGRID) [PMID 34079125]; C1orf174 (BioGRID) [PMID 34079125]; C1orf52 (BioGRID) [PMID 34079125]; C9orf78 (IntAct/BioGRID) [PMID 25281560]; CACTIN (BioGRID) [PMID 34079125]; CBX1 (IntAct/BioGRID/HPRD) [PMID 17158748, 21888893, 34079125]; CBX2 (IntAct/BioGRID) [PMID 21282530, 25281560, 34079125]; CBX3 (BioGRID) [PMID 34079125]; CBX4 (IntAct/BioGRID) [PMID 25281560]; CBX5 (BioGRID/HPRD) [PMID 17158748, 34079125]; CBX8 (IntAct/BioGRID) [PMID 25281560, 34079125].
H2BC10 interacts with CCDC25 (IntAct/BioGRID) [PMID 25281560, 34079125]; CCDC47 (BioGRID) [PMID 34079125]; CCDC59 (IntAct/BioGRID) [PMID 25281560]; CCDC71L (IntAct/BioGRID) [PMID 25281560, 34079125]; CCDC86 (IntAct/BioGRID) [PMID 25281560, 34079125]; CCNA2 (IntAct/BioGRID) [PMID 25281560]; CD4 (IntAct) [PMID 15047060]; CD81 (BioGRID) [PMID 23463506]; CDC73 (BioGRID) [PMID 34079125]; CDCA2 (IntAct/BioGRID) [PMID 25281560, 34079125]; CDCA5 (IntAct/BioGRID) [PMID 25281560, 34079125]; CDCA8 (IntAct/BioGRID) [PMID 25281560, 34079125]; CDS2 (BioGRID) [PMID 34079125]; CDYL (IntAct/BioGRID) [PMID 25281560, 33961781, 34079125]; CENPC (IntAct/BioGRID) [PMID 25281560, 34079125]; CENPT (IntAct/BioGRID) [PMID 25281560, 34079125]; CENPV (IntAct/BioGRID) [PMID 25281560, 34079125]; CETN2 (BioGRID) [PMID 33961781]; CFDP1 (BioGRID) [PMID 33961781, 34079125]; CFTR (IntAct) [PMID 35156780]; CHAF1A (BioGRID) [PMID 34079125]; CHAF1B (BioGRID) [PMID 34079125]; CHAMP1 (BioGRID) [PMID 34079125]; CHD1 (BioGRID) [PMID 34079125]; CHD1L (IntAct/BioGRID) [PMID 25281560].
H2BC10 interacts with CHD3 (BioGRID) [PMID 34079125]; CHD4 (BioGRID) [PMID 34079125]; CHD6 (IntAct/BioGRID) [PMID 25281560]; CHD7 (BioGRID) [PMID 34079125]; CHD8 (BioGRID) [PMID 34079125]; CHMP4B (IntAct/BioGRID) [PMID 25281560]; CHMP4C (BioGRID) [PMID 31586073]; CHMP5 (IntAct/BioGRID) [PMID 25281560]; CIZ1 (IntAct/BioGRID) [PMID 25281560, 34079125]; CKAP2 (IntAct/BioGRID) [PMID 25281560]; CMAS (IntAct/BioGRID) [PMID 25281560, 34079125]; CMTR1 (IntAct/BioGRID) [PMID 25281560, 34079125]; CMYA5 (IntAct) [PMID 19343720]; COX15 (IntAct/BioGRID) [PMID 29128334]; CPVL (IntAct/BioGRID) [PMID 25281560]; CRAMP1 (BioGRID) [PMID 33961781]; CSNK2A2 (BioGRID) [PMID 34079125]; CTCF (BioGRID) [PMID 34079125]; CTDSPL2 (BioGRID) [PMID 34079125]; CUL3 (IntAct/BioGRID) [PMID 25281560, 35563538]; CUL4A (IntAct/BioGRID) [PMID 25281560]; CUX1 (BioGRID) [PMID 34079125]; CWC27 (BioGRID) [PMID 34079125]; CWF19L1 (BioGRID) [PMID 34079125]; CXXC1 (BioGRID) [PMID 33961781].
H2BC10 interacts with DACH1 (BioGRID) [PMID 34079125]; DDX10 (BioGRID) [PMID 34079125]; DDX21 (HPRD) [PMID 17158748]; DDX31 (BioGRID) [PMID 34079125]; DDX3X (IntAct) [PMID 15047060]; DDX42 (BioGRID) [PMID 34079125]; DDX49 (IntAct/BioGRID) [PMID 25281560, 34079125]; DDX5 (IntAct) [PMID 15047060]; DDX55 (IntAct/BioGRID) [PMID 25281560, 34079125]; DDX56 (IntAct/BioGRID) [PMID 17353931, 34079125]; DDX59 (IntAct/BioGRID) [PMID 25281560]; DEK (BioGRID/HPRD) [PMID 17158748, 34079125]; DHRS2 (IntAct) [PMID 15047060]; DHX16 (BioGRID) [PMID 34079125]; DHX37 (BioGRID) [PMID 34079125]; DHX38 (BioGRID) [PMID 34079125]; DHX8 (BioGRID) [PMID 34079125]; DIDO1 (BioGRID) [PMID 34079125]; DLD (IntAct/BioGRID) [PMID 29128334]; DLG3 (IntAct/BioGRID) [PMID 17353931]; DLGAP5 (IntAct/BioGRID) [PMID 25281560]; DMAP1 (IntAct/BioGRID) [PMID 24463511, 33961781, 34079125]; DNAJC17 (IntAct/BioGRID) [PMID 25281560, 34079125]; DNAJC2 (IntAct/DIP) [PMID 21179169]; DNAJC8 (BioGRID) [PMID 34079125].
H2BC10 interacts with DNAJC9 (BioGRID) [PMID 34079125]; DNMT1 (BioGRID) [PMID 34079125]; DNMT3A (IntAct/BioGRID) [PMID 25281560, 34079125]; DNTTIP1 (IntAct/BioGRID) [PMID 25281560]; DNTTIP2 (BioGRID) [PMID 34079125]; DOK2 (IntAct) [PMID 31980649]; DPF2 (IntAct/BioGRID) [PMID 25281560]; DYNLL2 (IntAct/BioGRID) [PMID 25281560]; E2F1 (BIND) [PMID 12808131]; E2F6 (BioGRID) [PMID 34079125]; EBNA1BP2 (BioGRID) [PMID 34079125]; EDF1 (BioGRID) [PMID 34079125]; EED (BioGRID) [PMID 34079125]; EEF1B2 (IntAct) [PMID 15047060]; EGFR (IntAct) [PMID 15657067]; EHMT1 (BioGRID) [PMID 34079125]; EHMT2 (IntAct/BioGRID) [PMID 25281560, 34079125]; EIF3B (IntAct) [PMID 15047060]; EIF3C (IntAct) [PMID 15047060]; EIF3D (IntAct) [PMID 15047060]; EIF3E (IntAct) [PMID 15047060]; EIF3I (IntAct) [PMID 15047060]; EIF3K (IntAct) [PMID 15047060]; EIF3M (IntAct) [PMID 15047060]; EIF4A2 (IntAct) [PMID 15047060].
H2BC10 interacts with EIF4A3 (IntAct/BioGRID) [PMID 23084401]; EIF4H (IntAct/BioGRID) [PMID 25281560]; ELAC2 (IntAct/BioGRID) [PMID 25281560]; ELF1 (BioGRID) [PMID 34079125]; ELF2 (IntAct/BioGRID) [PMID 25281560, 34079125]; ELF3 (IntAct) [PMID 17353931]; ELK4 (IntAct) [PMID 31980649]; ELOA (BioGRID) [PMID 34079125]; EME1 (IntAct/BioGRID) [PMID 25281560]; ENO1 (IntAct/BioGRID) [PMID 15047060, 22658674]; EP400 (IntAct/BioGRID) [PMID 24463511, 33961781, 34079125]; EPC1 (IntAct/BioGRID) [PMID 24463511, 33961781]; EPC2 (IntAct/BioGRID) [PMID 24463511, 33961781]; ERCC1 (BioGRID) [PMID 34079125]; ERCC4 (BioGRID) [PMID 34079125]; ERCC5 (BioGRID) [PMID 34079125]; ESCO2 (IntAct/BioGRID) [PMID 25281560]; ESF1 (BioGRID) [PMID 34079125]; ESR1 (BioGRID) [PMID 20348541]; ESS2 (IntAct/BioGRID) [PMID 25281560, 34079125]; EXOSC10 (BioGRID) [PMID 34079125]; EXOSC3 (BioGRID) [PMID 34079125]; EXOSC6 (BioGRID) [PMID 34079125]; EXOSC8 (BioGRID) [PMID 34079125]; EXOSC9 (BioGRID) [PMID 34079125].
H2BC10 interacts with FAM169A (IntAct/BioGRID) [PMID 25281560, 34079125]; FAM50A (BioGRID) [PMID 34079125]; FANCI (BioGRID) [PMID 34079125]; FARSB (IntAct) [PMID 15047060]; FEN1 (BioGRID) [PMID 34079125]; FH (IntAct/DIP/BioGRID) [PMID 26237645]; FLYWCH2 (IntAct/BioGRID) [PMID 25281560, 34079125]; FOXC1 (IntAct/BioGRID) [PMID 25281560, 34079125]; FOXM1 (IntAct/BioGRID) [PMID 25281560]; FRG1 (IntAct/BioGRID) [PMID 25281560, 34079125]; FTO (BioGRID) [PMID 34079125]; FUS (BioGRID) [PMID 34079125]; GAPDH (IntAct) [PMID 15047060]; GATAD2A (BioGRID) [PMID 34079125]; GATAD2B (BioGRID) [PMID 34079125]; GH1 (IntAct) [PMID 17353931]; GINS3 (BioGRID) [PMID 33961781]; GLYR1 (BioGRID) [PMID 34079125]; GNAI2 (IntAct) [PMID 15047060]; GNL2 (BioGRID) [PMID 34079125]; GNL3L (IntAct/BioGRID) [PMID 25281560, 34079125]; GON4L (IntAct/BioGRID) [PMID 25281560, 33961781]; GPALPP1 (IntAct/BioGRID) [PMID 25281560, 34079125]; GPATCH4 (BioGRID) [PMID 34079125]; GPKOW (BioGRID) [PMID 34079125].
H2BC10 interacts with GRB2 (IntAct) [PMID 31980649]; GRHL1 (IntAct) [PMID 35013237]; GTF2B (BioGRID) [PMID 34079125]; GTF2E2 (BioGRID) [PMID 34079125]; GTF2F1 (BioGRID) [PMID 34079125]; GTF2F2 (BioGRID) [PMID 34079125]; GTF2I (BioGRID) [PMID 34079125]; GTF3C1 (BioGRID) [PMID 34079125]; GTF3C2 (IntAct/BioGRID) [PMID 25281560, 34079125]; GTF3C4 (BioGRID) [PMID 34079125]; H1-1 (HPRD) [PMID 17158748]; H1-2 (HPRD) [PMID 17158748]; H1-6 (BioGRID) [PMID 33961781]; H2AC1 (IntAct) [PMID 27992841]; H2AC11 (IntAct/BioGRID) [PMID 24463511, 27462807, 33961781]; H2AC12 (DIP) [PMID 26237645]; H2AC13 (IntAct/BioGRID) [PMID 24463511, 27462807, 33961781]; H2AC15 (IntAct/BioGRID) [PMID 24463511, 27462807, 33961781]; H2AC16 (IntAct/BioGRID) [PMID 24463511, 27462807, 33961781]; H2AC17 (IntAct/BioGRID) [PMID 24463511, 27462807, 33961781]; H2AC18 (IntAct/BioGRID) [PMID 25281560, 34079125]; H2AC19 (IntAct/BioGRID) [PMID 25281560, 34079125]; H2AC21 (BioGRID) [PMID 33961781, 34079125]; H2AX (BioGRID/HPRD) [PMID 16522924, 17158748, 33961781, 34079125]; H2AZ1 (IntAct/DIP/BioGRID) [PMID 24463511, 26237645, 33961781, 34079125].
H2BC10 interacts with H2BC11 (BioGRID) [PMID 33961781]; H2BC17 (BioGRID) [PMID 34079125]; H2BC18 (BioGRID) [PMID 34079125]; H2BC3 (DIP) [PMID 26237645]; H3-3A (DIP/HPRD) [PMID 17158748, 26237645]; H3-3B (DIP/HPRD) [PMID 17158748, 26237645]; H3-7 (BioGRID) [PMID 33961781]; H3C1 (IntAct) [PMID 15115762, 24463511, 27992841]; H3C10 (IntAct) [PMID 15115762, 24463511, 27992841]; H3C11 (IntAct) [PMID 15115762, 24463511, 27992841]; H3C12 (IntAct) [PMID 15115762, 24463511, 27992841]; H3C13 (BioGRID) [PMID 29104064]; H3C14 (BioGRID) [PMID 29104064]; H3C15 (BioGRID) [PMID 29104064]; H3C2 (IntAct) [PMID 15115762, 24463511, 27992841]; H3C3 (IntAct) [PMID 15115762, 24463511, 27992841]; H3C4 (IntAct) [PMID 15115762, 24463511, 27992841]; H3C6 (IntAct) [PMID 15115762, 24463511, 27992841]; H3C7 (IntAct) [PMID 15115762, 24463511, 27992841]; H3C8 (IntAct) [PMID 15115762, 24463511, 27992841]; H4C1 (IntAct/DIP/BioGRID) [PMID 24463511, 26237645, 27992841, 34079125]; H4C11 (IntAct/DIP/BioGRID) [PMID 24463511, 26237645, 27992841, 34079125]; H4C12 (IntAct/DIP/BioGRID) [PMID 24463511, 26237645, 27992841, 34079125]; H4C13 (IntAct/DIP/BioGRID) [PMID 24463511, 26237645, 27992841, 34079125]; H4C14 (IntAct/DIP/BioGRID) [PMID 24463511, 26237645, 27992841, 34079125].
H2BC10 interacts with H4C15 (IntAct/DIP/BioGRID) [PMID 24463511, 26237645, 27992841, 34079125]; H4C16 (IntAct/DIP/BioGRID) [PMID 24463511, 26237645, 27992841, 34079125]; H4C2 (IntAct/DIP/BioGRID) [PMID 24463511, 26237645, 27992841, 34079125]; H4C3 (IntAct/DIP/BioGRID) [PMID 24463511, 26237645, 27992841, 34079125]; H4C4 (IntAct/DIP/BioGRID) [PMID 24463511, 26237645, 27992841, 34079125]; H4C5 (IntAct/DIP/BioGRID) [PMID 24463511, 26237645, 27992841, 34079125]; H4C6 (IntAct/DIP/BioGRID) [PMID 24463511, 26237645, 27992841, 34079125]; H4C8 (IntAct/DIP/BioGRID) [PMID 24463511, 26237645, 27992841, 34079125]; H4C9 (IntAct/DIP/BioGRID) [PMID 24463511, 26237645, 27992841, 34079125]; HDAC1 (BioGRID/HPRD) [PMID 17158748, 33961781]; HDGF (IntAct/BioGRID) [PMID 21907836, 25281560, 34079125]; HDGFL2 (BioGRID) [PMID 34079125]; HEATR1 (BioGRID) [PMID 34079125]; HELLS (IntAct/BioGRID) [PMID 25281560, 34079125]; HEXIM1 (BioGRID) [PMID 29845934]; HIRIP3 (IntAct/BioGRID) [PMID 25281560, 34079125]; HMG20A (BioGRID) [PMID 33961781, 34079125]; HMGA1 (BioGRID) [PMID 34079125]; HMGA2 (BioGRID) [PMID 34079125]; HMGB2 (IntAct/BioGRID) [PMID 25281560]; HMGB3 (BioGRID) [PMID 34079125]; HMGN1 (BioGRID) [PMID 34079125]; HMGXB4 (BioGRID) [PMID 34079125]; HNF4A (BIND) [PMID 14988562]; HNRNPA1 (IntAct) [PMID 15047060].
H2BC10 interacts with HNRNPA2B1 (IntAct) [PMID 15047060]; HNRNPD (IntAct/BioGRID) [PMID 15047060, 26318153]; HNRNPH1 (IntAct) [PMID 15047060]; HOXB9 (IntAct/BioGRID) [PMID 25281560]; HP1BP3 (BioGRID) [PMID 34079125]; HPF1 (BioGRID) [PMID 28190768]; HSP90AA1 (IntAct) [PMID 15047060]; HSP90AB1 (IntAct) [PMID 15047060]; HSPA6 (HPRD) [PMID 17158748]; HSPA8 (IntAct) [PMID 15047060]; HSPD1 (IntAct) [PMID 15047060]; ICAM1 (BioGRID) [PMID 23463506]; IGBP1 (IntAct/BioGRID) [PMID 25281560]; IGSF8 (BioGRID) [PMID 23463506]; IK (BioGRID) [PMID 34079125]; IKBKE (IntAct) [PMID 17353931]; IL33 (IntAct) [PMID 18688256]; ILKAP (BioGRID) [PMID 34079125]; INCENP (IntAct/BioGRID) [PMID 25281560, 34079125]; ING3 (IntAct/BioGRID) [PMID 24463511, 33961781]; INTS1 (BioGRID) [PMID 34079125]; INTS3 (BioGRID) [PMID 34079125]; IPO4 (BioGRID) [PMID 34079125]; IPO9 (IntAct/BioGRID) [PMID 24463511, 25281560, 33961781, 34079125]; ITGA4 (BioGRID) [PMID 22623428].
H2BC10 interacts with IWS1 (IntAct/BioGRID) [PMID 25281560, 34079125]; JADE3 (IntAct/BioGRID) [PMID 25281560]; JUN (IntAct) [PMID 25609649]; KAT5 (IntAct/BioGRID) [PMID 24463511, 33961781]; KAT7 (IntAct/BioGRID) [PMID 25281560, 34079125]; KAT8 (IntAct/BioGRID) [PMID 25281560, 34079125]; KBTBD6 (IntAct/BioGRID) [PMID 25281560, 34079125]; KDM1A (BioGRID) [PMID 34079125]; KDM1B (IntAct/BioGRID) [PMID 25281560]; KDM2A (IntAct/BioGRID) [PMID 25281560, 34079125]; KDM2B (BioGRID) [PMID 34079125]; KDM4B (IntAct/BioGRID) [PMID 25281560]; KIAA1143 (BioGRID) [PMID 34079125]; KIF18A (IntAct/BioGRID) [PMID 25281560]; KIF18B (IntAct/BioGRID) [PMID 25281560, 34079125]; KIF20A (IntAct/BioGRID) [PMID 25281560, 34079125]; KIF20B (BioGRID) [PMID 34079125]; KIF22 (IntAct/BioGRID) [PMID 25281560, 34079125]; KIF23 (IntAct/BioGRID) [PMID 25281560, 34079125]; KIF2C (IntAct/BioGRID) [PMID 25281560]; KIF4A (IntAct/BioGRID) [PMID 25281560, 34079125]; KIFC1 (IntAct/BioGRID) [PMID 25281560, 34079125]; KMT2A (IntAct/BioGRID) [PMID 25281560, 34079125]; KMT2B (BioGRID) [PMID 34079125]; KNOP1 (BioGRID) [PMID 34079125].
H2BC10 interacts with KPNA3 (BioGRID) [PMID 34079125]; KPNA4 (IntAct) [PMID 22810585]; KPNB1 (IntAct) [PMID 15047060]; KRT17 (BioGRID) [PMID 29859926]; L3MBTL3 (IntAct/BioGRID) [PMID 25281560, 34079125]; LARP7 (BioGRID) [PMID 29845934]; LAS1L (BioGRID) [PMID 34079125]; LCK (IntAct) [PMID 15047060, 31980649]; LEMD3 (IntAct/BioGRID) [PMID 25281560, 34079125]; LIG3 (IntAct/BioGRID) [PMID 25281560, 33961781, 34079125]; LILRA3 (HPRD) [PMID 17158748]; LIN54 (BioGRID) [PMID 34079125]; LIN9 (IntAct/BioGRID) [PMID 25281560, 34079125]; LRIF1 (IntAct/BioGRID) [PMID 25281560, 34079125]; LRPPRC (IntAct) [PMID 15047060]; LRRC41 (BioGRID) [PMID 34079125]; LRWD1 (BioGRID) [PMID 34079125]; LSG1 (BioGRID) [PMID 34079125]; LYAR (IntAct/BioGRID) [PMID 17353931, 34079125]; MACROH2A1 (BioGRID/HPRD) [PMID 17158748, 33961781, 34079125]; MACROH2A2 (BioGRID) [PMID 33961781, 34079125]; MAGEB2 (IntAct) [PMID 17353931]; MAGOH (IntAct/BioGRID) [PMID 23084401]; MAP1B (BioGRID) [PMID 35777956]; MAPK7 (IntAct) [PMID 31980649].
H2BC10 interacts with MAX (BIND) [PMID 12808131]; MAZ (BioGRID) [PMID 34079125]; MBD4 (BioGRID) [PMID 34079125]; MBTD1 (BioGRID) [PMID 33961781]; MCM10 (IntAct/BioGRID) [PMID 25281560]; MCM2 (BioGRID) [PMID 25963833, 33961781]; MCM4 (BioGRID) [PMID 33961781]; MCM5 (BioGRID) [PMID 25963833]; MDC1 (BioGRID) [PMID 34079125]; MEAF6 (BioGRID) [PMID 33961781]; MECP2 (IntAct/BioGRID) [PMID 25281560, 34079125]; MEF2A (IntAct/BioGRID) [PMID 25609649]; MEN1 (IntAct/BioGRID) [PMID 25281560]; MEPCE (BioGRID) [PMID 29845934, 34079125]; METTL3 (IntAct/BioGRID) [PMID 25281560, 34079125]; MGA (BioGRID) [PMID 34079125]; MIDEAS (BioGRID) [PMID 34079125]; MIER1 (IntAct/BioGRID) [PMID 25281560, 33961781]; MIER3 (BioGRID) [PMID 33961781]; MIS18BP1 (IntAct/BioGRID) [PMID 25281560, 34079125]; MKI67 (BioGRID) [PMID 34079125]; MME (IntAct) [PMID 15047060]; MMS22L (BioGRID) [PMID 33961781]; MNAT1 (IntAct/BioGRID) [PMID 25281560]; MORC2 (IntAct/BioGRID) [PMID 25281560, 34079125].
H2BC10 interacts with MORC3 (IntAct/BioGRID) [PMID 25281560]; MORF4L1 (IntAct) [PMID 24463511]; MORF4L2 (IntAct/BioGRID) [PMID 24463511, 25281560]; MPG (IntAct/BioGRID) [PMID 25281560]; MPHOSPH6 (BioGRID) [PMID 34079125]; MPHOSPH8 (IntAct/BioGRID) [PMID 25281560, 34079125]; MRGBP (IntAct/BioGRID) [PMID 24463511, 25281560, 34079125]; MSH2 (BioGRID) [PMID 34079125]; MSH3 (BioGRID) [PMID 34079125]; MSH6 (BioGRID) [PMID 34079125]; MSL1 (IntAct/BioGRID) [PMID 25281560, 34079125]; MSL3 (IntAct/BioGRID) [PMID 25281560]; MTF2 (BioGRID) [PMID 34079125]; MUS81 (IntAct/BioGRID) [PMID 25281560]; MYBL2 (BioGRID) [PMID 34079125]; MYC (BIND) [PMID 12808131]; MYL12A (IntAct) [PMID 15047060]; MYL6 (IntAct) [PMID 15047060]; MYSM1 (BioGRID) [PMID 34079125]; NAP1L1 (IntAct) [PMID 24463511]; NAT10 (BioGRID) [PMID 34079125]; NCBP1 (BioGRID) [PMID 34079125]; NCBP3 (BioGRID) [PMID 34079125]; NCL (IntAct) [PMID 15047060]; NELFA (BioGRID) [PMID 34079125].
H2BC10 interacts with NFATC1 (IntAct/BioGRID) [PMID 25609649]; NFATC2IP (IntAct/BioGRID) [PMID 25281560, 34079125]; NFIA (BioGRID) [PMID 34079125]; NFIB (BioGRID) [PMID 34079125]; NFKB1 (IntAct) [PMID 25609649]; NFRKB (BioGRID) [PMID 34079125]; NIFK (BioGRID) [PMID 34079125]; NIPBL (BioGRID) [PMID 34079125]; NME2 (IntAct/BioGRID) [PMID 17353931]; NMNAT1 (BioGRID) [PMID 34079125]; NOL11 (BioGRID) [PMID 34079125]; NOL9 (BioGRID) [PMID 34079125]; NOP14 (BioGRID) [PMID 34079125]; NOSIP (BioGRID) [PMID 34079125]; NPAT (BioGRID) [PMID 33961781]; NPM1 (IntAct/BioGRID) [PMID 15047060, 26496610, 30532072, 34079125]; NPM3 (IntAct/BioGRID) [PMID 25281560]; NR2C2 (BioGRID) [PMID 34079125]; NSD1 (BioGRID) [PMID 34079125]; NSD2 (BioGRID) [PMID 34079125]; NSD3 (IntAct/BioGRID) [PMID 25281560, 34079125]; NSRP1 (BioGRID) [PMID 34079125]; NUBP2 (BioGRID) [PMID 34079125]; NUCKS1 (BioGRID) [PMID 34079125]; NUDT5 (IntAct/BioGRID) [PMID 25281560].
H2BC10 interacts with NUMA1 (BioGRID) [PMID 34079125]; NUSAP1 (IntAct/BioGRID) [PMID 25281560, 34079125]; NVL (BioGRID) [PMID 34079125]; NXF1 (BioGRID) [PMID 22658674]; ORC2 (BioGRID) [PMID 34079125]; ORC3 (BioGRID) [PMID 34079125]; ORC5 (BioGRID) [PMID 34079125]; PAICS (IntAct/BioGRID) [PMID 25281560]; PALB2 (IntAct/BioGRID) [PMID 25281560]; PAPOLA (BioGRID) [PMID 34079125]; PARG (IntAct/BioGRID) [PMID 25281560]; PARP1 (IntAct/BioGRID/HPRD) [PMID 17158748, 24463511, 28190768, 34079125]; PARP2 (IntAct/BioGRID) [PMID 25281560, 28190768, 33961781]; PBRM1 (BioGRID) [PMID 34079125]; PCGF1 (IntAct/BioGRID) [PMID 25281560]; PCYT1A (BioGRID) [PMID 34079125]; PDAP1 (IntAct/BioGRID) [PMID 25281560]; PDCD4 (IntAct/BioGRID) [PMID 25281560]; PDS5A (BioGRID) [PMID 34079125]; PDS5B (BioGRID) [PMID 34079125]; PHB1 (IntAct) [PMID 15047060]; PHC1 (IntAct/BioGRID) [PMID 25281560, 34079125]; PHC2 (IntAct/BioGRID) [PMID 25281560, 34079125]; PHC3 (BioGRID) [PMID 34079125]; PHF10 (BioGRID) [PMID 34079125].
H2BC10 interacts with PHF14 (BioGRID/HPRD) [PMID 17158748, 33961781, 34079125]; PHF2 (IntAct/BioGRID) [PMID 25281560, 34079125]; PHF3 (BioGRID) [PMID 34079125]; PHF6 (IntAct/BioGRID) [PMID 25281560]; PHIP (BioGRID) [PMID 34079125]; PIAS1 (BioGRID) [PMID 34079125]; PIAS2 (BioGRID) [PMID 34079125]; PIAS4 (BioGRID) [PMID 34079125]; PINX1 (IntAct/BioGRID) [PMID 17353931, 25281560, 34079125]; PLIN3 (IntAct/BioGRID) [PMID 25281560]; PML (BioGRID) [PMID 30532072]; PMS2 (IntAct/BioGRID) [PMID 25281560]; POGZ (BioGRID) [PMID 34079125]; POLA1 (BioGRID) [PMID 34079125]; POLA2 (BioGRID) [PMID 34079125]; POLB (IntAct/BioGRID) [PMID 25281560]; POLD1 (BioGRID) [PMID 34079125]; POLD3 (BioGRID) [PMID 34079125]; POLR3C (BioGRID) [PMID 34079125]; POTEE (BioGRID) [PMID 33961781]; PPAN (BioGRID) [PMID 34079125]; PPIL2 (IntAct/BioGRID) [PMID 25281560, 34079125]; PPM1G (IntAct/BioGRID) [PMID 25281560, 33961781, 34079125]; PPP1R2 (IntAct/BioGRID) [PMID 25281560]; PRC1 (IntAct/BioGRID) [PMID 25281560].
H2BC10 interacts with PRCC (BioGRID) [PMID 34079125]; PRDM15 (IntAct/BioGRID) [PMID 25281560]; PRKCB (IntAct) [PMID 31980649]; PRKDC (IntAct) [PMID 24463511]; PRMT5 (HPRD) [PMID 17158748]; PRPF31 (BioGRID) [PMID 34079125]; PRPF4 (BioGRID) [PMID 34079125]; PSIP1 (BioGRID) [PMID 34079125]; PSMD10 (IntAct/BioGRID) [PMID 17353931]; PSMD14 (BioGRID) [PMID 30745168]; PTMA (HPRD) [PMID 8814229]; PTPN11 (IntAct/BioGRID) [PMID 25281560]; PTPN2 (BioGRID) [PMID 34079125]; PUS7 (BioGRID) [PMID 34079125]; PWWP2A (IntAct/BioGRID) [PMID 25281560, 34079125]; QSER1 (BioGRID) [PMID 34079125]; RACGAP1 (IntAct/BioGRID) [PMID 25281560, 34079125]; RACK1 (IntAct) [PMID 15047060]; RAD18 (BioGRID) [PMID 34079125]; RAD23B (IntAct/BioGRID) [PMID 25281560]; RAD51AP1 (IntAct/BioGRID) [PMID 25281560, 34079125]; RAD51B (IntAct/HPRD) [PMID 14595808]; RADX (BioGRID) [PMID 34079125]; RAI1 (IntAct/BioGRID) [PMID 25281560, 34079125]; RAN (IntAct/HPRD) [PMID 15047060, 17158748].
H2BC10 interacts with RARA (BioGRID) [PMID 26496610, 30532072, 34079125]; RB1 (BioGRID) [PMID 34079125]; RBBP4 (BioGRID) [PMID 34079125]; RBBP5 (BioGRID) [PMID 34079125]; RBM34 (BioGRID) [PMID 34079125]; RCC1 (HPRD) [PMID 17158748]; RCC2 (IntAct/BioGRID) [PMID 25281560]; RCOR1 (BioGRID) [PMID 34079125]; RECQL (IntAct/BioGRID) [PMID 25281560, 34079125]; RECQL4 (BioGRID) [PMID 29229926]; RECQL5 (IntAct/BioGRID) [PMID 25281560]; REXO4 (BioGRID) [PMID 34079125]; RFC1 (IntAct/BioGRID) [PMID 25281560, 34079125]; RFC4 (BioGRID) [PMID 34079125]; RFX5 (IntAct/BioGRID) [PMID 25281560, 34079125]; RIF1 (BioGRID) [PMID 34079125]; RING1 (BioGRID) [PMID 34079125]; RIOK1 (BioGRID) [PMID 21081503]; RIOX2 (BioGRID) [PMID 34079125]; RLF (IntAct/BioGRID) [PMID 25281560, 34079125]; RNASEH2A (IntAct/BioGRID) [PMID 25281560]; RNASEH2B (IntAct/BioGRID) [PMID 25281560, 34079125]; RNF169 (IntAct/BioGRID) [PMID 25281560, 34079125]; RNF2 (IntAct/DIP/BioGRID) [PMID 21179169, 34079125]; RNF4 (BioGRID) [PMID 32521226].
H2BC10 interacts with RP9 (BioGRID) [PMID 34079125]; RPA2 (BioGRID) [PMID 34079125]; RPA3 (BioGRID) [PMID 34079125]; RPL11 (IntAct) [PMID 15047060]; RPL18 (IntAct) [PMID 15047060]; RPL22 (IntAct) [PMID 15047060]; RPL7 (IntAct) [PMID 15047060]; RPL7A (IntAct) [PMID 15047060]; RPLP0 (IntAct) [PMID 15047060]; RPLP1 (IntAct) [PMID 15047060]; RPS10 (IntAct) [PMID 15047060]; RPS12 (IntAct) [PMID 15047060]; RPS13 (IntAct) [PMID 15047060]; RPS18 (IntAct) [PMID 15047060]; RPS19 (IntAct) [PMID 15047060]; RPS24 (IntAct) [PMID 15047060]; RPS27L (BioGRID) [PMID 34079125]; RPS3A (IntAct) [PMID 15047060]; RPS4X (IntAct) [PMID 15047060]; RPS7 (IntAct) [PMID 15047060]; RPS8 (IntAct) [PMID 15047060]; RPS9 (IntAct) [PMID 15047060]; RPSA (IntAct) [PMID 15047060]; RPUSD2 (BioGRID) [PMID 34079125]; RREB1 (BioGRID) [PMID 34079125].
H2BC10 interacts with RRP15 (BioGRID) [PMID 34079125]; RSF1 (IntAct/BioGRID) [PMID 25281560, 34079125]; RSRC2 (IntAct/BioGRID) [PMID 25281560]; RTF1 (BioGRID) [PMID 34079125]; RUVBL1 (IntAct/BioGRID) [PMID 24463511, 33961781]; RUVBL2 (IntAct/BioGRID) [PMID 24463511, 33961781]; RYBP (IntAct) [PMID 34316702]; SARNP (BioGRID) [PMID 34079125]; SBNO1 (BioGRID) [PMID 34079125]; SCAF11 (BioGRID) [PMID 34079125]; SCML2 (BioGRID) [PMID 34079125]; SDCBP (IntAct/BioGRID) [PMID 25281560]; SDE2 (IntAct/BioGRID) [PMID 25281560]; SDHA (IntAct/BioGRID) [PMID 29128334]; SENP6 (BioGRID) [PMID 34079125]; SGF29 (IntAct/BioGRID) [PMID 25281560, 34079125]; SGO1 (IntAct/BioGRID) [PMID 25281560]; SGO2 (IntAct/BioGRID) [PMID 25281560]; SIRT1 (IntAct/BioGRID) [PMID 19343720]; SLBP (IntAct/BioGRID) [PMID 25281560]; SLC4A1AP (BioGRID) [PMID 34079125]; SLFN11 (BioGRID) [PMID 33536335, 34079125]; SLU7 (BioGRID) [PMID 34079125]; SLX9 (BioGRID) [PMID 34079125]; SMARCA1 (BioGRID) [PMID 34079125].
H2BC10 interacts with SMARCA4 (BioGRID) [PMID 34079125]; SMARCA5 (BioGRID) [PMID 34079125]; SMARCAD1 (BioGRID) [PMID 34079125]; SMARCC1 (BioGRID) [PMID 34079125]; SMARCC2 (BioGRID) [PMID 34079125]; SMARCE1 (BioGRID) [PMID 34079125]; SMCHD1 (IntAct/BioGRID) [PMID 25281560, 34079125]; SMNDC1 (BioGRID) [PMID 34079125]; SNW1 (BioGRID) [PMID 34079125]; SPAG7 (IntAct/BioGRID) [PMID 25281560, 34079125]; SPEN (BioGRID) [PMID 34079125]; SPRTN (BioGRID) [PMID 23254330]; SRBD1 (IntAct/BioGRID) [PMID 25281560, 34079125]; SRCAP (IntAct/BioGRID) [PMID 24463511, 25281560, 33961781, 34079125]; SRFBP1 (BioGRID) [PMID 34079125]; SRSF2 (BioGRID) [PMID 34079125]; SS18L2 (BioGRID) [PMID 33961781]; SSRP1 (IntAct/BioGRID) [PMID 15047060, 24463511, 33961781, 34079125]; STAG1 (BioGRID) [PMID 34079125]; STAG2 (BioGRID) [PMID 34079125]; STEEP1 (BioGRID) [PMID 34079125]; SUB1 (BioGRID) [PMID 34079125]; SUGP1 (BioGRID) [PMID 34079125]; SUGT1 (IntAct/BioGRID) [PMID 25281560]; SUPT16H (IntAct/BioGRID) [PMID 24463511, 33961781, 34079125].
H2BC10 interacts with SUPT5H (BioGRID) [PMID 34079125]; SUZ12 (IntAct/BioGRID) [PMID 25281560, 34079125]; TADA3 (BioGRID) [PMID 34079125]; TAF1 (BIND) [PMID 12808131]; TAF5L (BioGRID) [PMID 34079125]; TAGLN2 (IntAct/BioGRID) [PMID 25281560]; TASOR (BioGRID) [PMID 34079125]; TBCB (IntAct/BioGRID) [PMID 25281560]; TCERG1 (BioGRID) [PMID 34079125]; TCF20 (BioGRID) [PMID 34079125]; TDP1 (BioGRID) [PMID 34079125]; TERF2 (IntAct/BioGRID) [PMID 25281560, 34079125]; TET2 (BioGRID) [PMID 29735542]; TEX10 (BioGRID) [PMID 33961781, 34079125]; TGM2 (HPRD) [PMID 9973324]; TMPO (IntAct/BioGRID) [PMID 26496610, 34079125]; TNPO1 (IntAct) [PMID 15047060]; TONSL (BioGRID) [PMID 33961781]; TOP1 (BioGRID/HPRD) [PMID 17158748, 34079125]; TOP2A (BioGRID) [PMID 34079125]; TOP2B (BioGRID) [PMID 34079125]; TOPBP1 (IntAct/BioGRID) [PMID 25281560]; TOR1AIP1 (IntAct/BioGRID) [PMID 25281560, 34079125]; TP53BP1 (IntAct) [PMID 27462807]; TP53BP2 (IntAct/BioGRID) [PMID 25416956].
H2BC10 interacts with TPD52 (IntAct/BioGRID) [PMID 25281560]; TPX2 (IntAct/BioGRID) [PMID 25281560, 34079125]; TRIM24 (BioGRID) [PMID 34079125]; TRIM29 (BioGRID) [PMID 26381412]; TRIM41 (BioGRID) [PMID 33961781]; TRIP12 (IntAct/BioGRID) [PMID 25281560, 34079125]; TRMT5 (BioGRID) [PMID 34079125]; TRMT6 (BioGRID) [PMID 34079125]; TRRAP (IntAct/BioGRID) [PMID 24463511, 33961781]; TSR1 (IntAct/BioGRID) [PMID 25281560, 34079125]; TUBA1A (IntAct) [PMID 15047060]; TUBB (IntAct) [PMID 15047060]; UBB (IntAct) [PMID 15047060, 27462807]; UBE2A (BioGRID) [PMID 28031328]; UBE2O (IntAct/BioGRID) [PMID 25281560]; UBR2 (BioGRID) [PMID 22616001]; UBTF (BioGRID) [PMID 33961781, 34079125]; UBXN7 (BioGRID) [PMID 34079125]; UGT2B7 (IntAct) [PMID 24366439]; UHRF1 (IntAct/BioGRID) [PMID 25281560, 34079125]; UIMC1 (IntAct/BioGRID) [PMID 25281560, 34079125]; UNG (IntAct/BioGRID) [PMID 25281560]; UPF3B (IntAct/BioGRID) [PMID 25281560]; USP3 (BioGRID) [PMID 34079125]; USP39 (BioGRID) [PMID 34079125].
H2BC10 interacts with USP48 (IntAct/BioGRID) [PMID 25281560, 33903120, 34079125]; UTP14A (BioGRID) [PMID 34079125]; UTP3 (BioGRID) [PMID 34079125]; VDAC1 (IntAct/BioGRID) [PMID 15047060, 29128334]; VDAC2 (IntAct) [PMID 15047060]; VDAC3 (IntAct) [PMID 15047060]; VHL (IntAct/BioGRID) [PMID 17353931]; VIM (IntAct) [PMID 15047060]; VIRMA (BioGRID) [PMID 29507755]; VPS72 (IntAct/BioGRID) [PMID 24463511, 25281560, 33961781, 34079125]; VRK1 (IntAct/BioGRID) [PMID 25281560, 34079125]; VRK2 (BioGRID) [PMID 34079125]; WAPL (BioGRID) [PMID 34079125]; WDR43 (BioGRID) [PMID 34079125]; WDR70 (BioGRID) [PMID 34079125]; WDR76 (IntAct/BioGRID) [PMID 25281560]; WDR77 (HPRD) [PMID 17158748]; WIZ (BioGRID) [PMID 34079125]; WRAP73 (BioGRID) [PMID 34079125]; XPC (IntAct/BioGRID) [PMID 25281560, 33961781]; XRCC1 (IntAct/BioGRID) [PMID 25281560, 34079125]; XRCC5 (IntAct/BioGRID/HPRD) [PMID 17158748, 24463511, 34079125]; XRCC6 (IntAct/BioGRID/HPRD) [PMID 17158748, 24463511, 34079125]; YBX1 (IntAct) [PMID 15047060]; YEATS4 (IntAct/BioGRID) [PMID 24463511, 25281560, 33961781, 34079125].
H2BC10 interacts with YJU2 (IntAct/BioGRID) [PMID 25281560]; YWHAB (IntAct/BioGRID) [PMID 25281560]; YWHAQ (BioGRID) [PMID 15161933]; ZBTB24 (IntAct/BioGRID) [PMID 25281560]; ZC3HC1 (IntAct/BioGRID) [PMID 25281560, 34079125]; ZEB1 (BioGRID) [PMID 34079125]; ZFP91 (IntAct/BioGRID) [PMID 25281560]; ZHX3 (BioGRID) [PMID 34079125]; ZKSCAN4 (IntAct/BioGRID) [PMID 25281560, 34079125]; ZMAT2 (IntAct/BioGRID) [PMID 25281560, 34079125]; ZMYM2 (BioGRID) [PMID 34079125]; ZMYM3 (BioGRID) [PMID 34079125]; ZMYM4 (BioGRID) [PMID 34079125]; ZMYND8 (BioGRID) [PMID 34079125]; ZNF148 (BioGRID) [PMID 34079125]; ZNF174 (IntAct/BioGRID) [PMID 25281560, 34079125]; ZNF226 (IntAct/BioGRID) [PMID 25281560]; ZNF24 (BioGRID) [PMID 34079125]; ZNF280C (BioGRID) [PMID 34079125]; ZNF280D (BioGRID) [PMID 34079125]; ZNF281 (BioGRID) [PMID 34079125]; ZNF292 (BioGRID) [PMID 34079125]; ZNF362 (IntAct/BioGRID) [PMID 25281560, 34079125]; ZNF384 (BioGRID) [PMID 34079125]; ZNF512 (IntAct/BioGRID) [PMID 25281560, 34079125].
H2BC10 interacts with ZNF512B (IntAct/BioGRID) [PMID 25281560, 34079125]; ZNF592 (BioGRID) [PMID 34079125]; ZNF629 (IntAct/BioGRID) [PMID 25281560]; ZNF644 (BioGRID) [PMID 34079125]; ZNF687 (BioGRID) [PMID 34079125]; ZNF711 (BioGRID) [PMID 34079125]; ZNF768 (IntAct/BioGRID) [PMID 25281560]; ZNF8 (IntAct/BioGRID) [PMID 25281560, 34079125]; ZNHIT1 (IntAct/BioGRID) [PMID 24463511, 33961781]; ZRANB2 (BioGRID) [PMID 34079125]; ZSCAN21 (BioGRID) [PMID 34079125].